Organism: Gallus gallus
Source: Gene Ontology annotations
Aspect: cellular component
Evidence codes: IBA biological aspect of ancestor; IDA direct assay; IEA electronic annotation; ISO sequence orthology; ISS sequence or structural similarity

Genes annotated directly (18):
- APOA4 (apolipoprotein A4): colocalizes with, IEA
- BSN (bassoon presynaptic cytomatrix protein): part of, IEA
- CDH13 (cadherin 13): located in, IDA (part of somite; part of sclerotome; part of myotome) PMID:1707785; IEA
- CDH2 (cadherin 2): located in, IDA (part of presomitic mesoderm; part of somite) PMID:19829711; IDA (part of neuroplacodal cell) PMID:19934013; IDA (part of myoblast; adjacent to cell-cell contact zone) PMID:9548728; ISS; 1 more
- FN1 (fibronectin 1): located in, IDA (part of mesenchyme) PMID:7014292
- FZD3 (frizzled class receptor 3): located in, IEA; ISS
- FZD4 (frizzled class receptor 4): located in, IEA; ISO PMID:11044615
- FZD6 (frizzled class receptor 6): located in, IEA; ISS
- GPR37 (G protein-coupled receptor 37): is active in, IEA | located in, IEA
- GREM1 (gremlin 1, DAN family BMP antagonist): colocalizes with, IEA
- HSP90AA1 (heat shock protein 90 alpha family class A member 1): located in, IDA PMID:17522206
- ITGA6 (integrin subunit alpha 6): is active in, IBA | located in, IDA (part of camera-type eye photoreceptor cell) PMID:9254684; IEA
- ITGB1 (integrin subunit beta 1): is active in, IBA | located in, IEA; ISS
- ITGB6 (integrin subunit beta 6): is active in, IBA; IEA
- LY6E (lymphocyte antigen 6 complex, locus E): located in, IDA PMID:19945479; IDA (part of liver; part of hepatocyte; part of endothelial cell; part of red pulp of spleen; part of gonad) PMID:19945479
- PHB (prohibitin): located in, ISS
- PHB2 (prohibitin 2): located in, IEA; ISS
- PKD2L1 (polycystin 2 like 1, transient receptor potential cation channel): colocalizes with, IEA

Genes annotated directly: located in, IEA (211):
ABCB1LA SCARA5 MSN BMP2 DSC1 ADGRG6 FAP BMP10 PKD1 ABCB11 LRFN1 APMAP KCNA1 THSD1 ADAM8 PLA2R1 AJAP1 SCUBE3 CD28 PTPRC EGFR DMD IL12B ADGRA2 ADIPOQ
CNTNAP2 CDH5 BACE1 CDH1 HYAL2 AQP11 KCNQ3 ACKR3 OMP CDH4 ERP44 WNT6 ADAM10 SLC1A2 CD93 DCBLD2 KCNE2 PXDN CD14 RTN4R IQGAP2 A0A8V0X8L8 C1QA EPHB6 CHRNA1
CDH3 LPAR2 A0A8V0ZI85 AXL CD40 TSPAN8 RGMA PTPRK VAMP4 CD99L2 GHR FGFR2 TNFRSF11A FGG INTU RC3H2 TRPV2 PTPRT SRPX2 FGB SHH EPHA2 MDK THY1 GPRC5B
PEBP1 LRP2 GHRHR BMPR1A FSHR THBS1 FZD1 NCAM1 HHIP SORL1 VASN FASLG TEK TF ADAM17 EMP2 KCNH2 RALA DSCAML1 LPAR1 LIPG CDH17 HSPD1 ENPP3 CSF1R
TFPI ADGRV1 KIT CD59 ROBO1 CD200R1A HSPA5 DSG2 RSPO2 CA4 PICALM KCNH5 CD200R1B SERPINF2 HNRNPU FGFBP1 SLC7A11 GHSR CALR3 ADAMTS9 F3 LRP6 IL2RB TNN PDGFRB
EPCAM PCSK9 SLITRK6 IL12A ADRA2B SEPTIN2 CFTR SLC26A9 LOC107054133 HBEGF TRPC4 KDR SLC1A3 MPL ERP29 FGF22 IGF2R C1R ADGRF5 MELTF CD47 TSPEAR ROS1 APLP2 FOLH1
LAMP1 B4GALT1 MASP2 TLR4 PROM1 LRRC8A NTRK1 MIF WNT5B ADAMTS15 C1QBP SFRP1 FURIN CD44 FCN2 IL17RC ADA FGF10 CD151 CNTN2 CXCR4 SFRP4 ATP5B USP14 CORIN
MASP1 CLU CD38 FZD10 CALR CYP2W2 CDH15 FZD9 TSPAN15 ANXA1 KCNE1 SORT1 NOTCH2 ANGPTL3 SCUBE1 LRP4 GPRC6A BMPR2 IDE C2 A0A8V1A6N8 PRLR TGFA ACVR1B TFRC
LMAN2 CD9 CD63 FAS CCR9 FUT4 SCUBE2 PLAT HSPA2 AAMP TNR

Genes annotated directly: is active in, IBA (55):
- A0A8V0XCR2
- A0A8V0Y9M0
- AMBP (alpha-1-microglobulin/bikunin precursor)
- ANTXRL (ANTXR like)
- CD200L (CD200 molecule-like)
- CFC1 (cripto, FRL-1, cryptic family 1)
- CLSTN1 (calsyntenin 1)
- CLSTN3 (calsyntenin 3)
- CUZD1 (CUB and zona pellucida like domains 1)
- ENG (endoglin)
- GPC1 (glypican 1)
- GPC2 (glypican 2)
- GPC3 (glypican 3)
- GPC4 (glypican 4)
- GPC5 (glypican 5)
- IGSF5 (immunoglobulin superfamily member 5)
- IL18R1 (interleukin 18 receptor 1)
- IL18RAP (interleukin 18 receptor accessory protein)
- IL1R1 (interleukin 1 receptor type 1)
- IL1R2 (interleukin 1 receptor type 2)
- IL1RAP (interleukin 1 receptor accessory protein)
- IL1RAPL2 (interleukin 1 receptor accessory protein like 2)
- IL1RL2 (interleukin 1 receptor like 2)
- IL33R (interleukin 33 receptor)
- ITGA11 (integrin subunit alpha 11)
- ITGA7 (integrin subunit alpha 7)
- ITGA9 (integrin subunit alpha 9)
- ITGAD (integrin, alpha D)
- ITGB4 (integrin subunit beta 4)
- ITGBL1 (integrin subunit beta like 1)
- LAG3 (lymphocyte activating 3)
- LOC378902 (death domain-containing tumor necrosis factor receptor superfamily member 23)
- LOC424300 (von Willebrand factor D and EGF domain-containing protein-like)
- LOC770026 (OX-2 membrane glycoprotein-like)
- MSLN (mesothelin)
- MSLNL (mesothelin-like)
- MXRA8 (matrix remodeling associated 8)
- NEO1 (neogenin 1)
- OIT3 (oncoprotein induced transcript 3)
- OTOA (otoancorin)
- Q90610
- RBM44 (RNA binding motif protein 44)
- SDC2 (syndecan 2)
- SDC3 (syndecan 3)
- SIGIRR (single Ig and TIR domain containing)
- SLC6A1 (solute carrier family 6 member 1)
- TECTB (tectorin beta)
- TNFRSF10B (tumor necrosis factor receptor superfamily, member 10b)
- TREM2 (triggering receptor expressed on myeloid cells 2)
- TREMB1 (triggering receptor expressed on myeloid cells B1)
- TREMB2 (triggering receptor expressed on myeloid cells B2)
- UMOD (uromodulin)
- UMODL1 (uromodulin like 1)
- VWDE (von Willebrand factor D and EGF domains)
- WIF1 (WNT inhibitory factor 1)

Genes annotated directly: is active in, IEA (15):
- TIRAP (TIR domain containing adaptor protein)
- IRAK4 (interleukin 1 receptor associated kinase 4)
- OCA2 (OCA2 melanosomal transmembrane protein)
- MYH10 (myosin, heavy chain 10, non-muscle)
- SERPINB5 (serpin family B member 5)
- MYD88 (MYD88 innate immune signal transduction adaptor)
- SARM1 (sterile alpha and TIR motif containing 1)
- EFNB1 (ephrin B1)
- GABRB3 (gamma-aminobutyric acid type A receptor beta3 subunit)
- CHRD (chordin)
- MDGA1 (MAM domain containing glycosylphosphatidylinositol anchor 1)
- SLC1A1 (solute carrier family 1 member 1)
- TMIGD1 (transmembrane and immunoglobulin domain containing 1)
- KCNJ1 (potassium inwardly rectifying channel subfamily J member 1)
- MYH9 (myosin, heavy chain 9, non-muscle)

Genes annotated directly: is active in, IBA | located in, IEA (38):
- PDIA4 (protein disulfide isomerase family A member 4)
- CD36 (CD36 molecule)
- PCSK6 (proprotein convertase subtilisin/kexin type 6)
- LOC107049666 (integrin beta-7-like)
- SDC1 (syndecan 1)
- DCSTAMP (dendrocyte expressed seven transmembrane protein)
- SCARB1 (scavenger receptor class B member 1)
- ITGA2B (integrin subunit alpha 2b)
- APP (amyloid beta precursor protein)
- SDC4 (syndecan 4)
- ENPP1 (ectonucleotide pyrophosphatase/phosphodiesterase 1)
- ITGA2 (integrin subunit alpha 2)
- ITGA3 (integrin subunit alpha 3)
- NOTCH1 (notch 1)
- PDIA3 (protein disulfide isomerase family A member 3)
- ITGB5 (integrin subunit beta 5)
- ANTXR2
- GLDN (gliomedin)
- ITGB3 (integrin subunit beta 3)
- FAM234A (family with sequence similarity 234 member A)
- CD200 (CD200 molecule)
- SULF2 (sulfatase 2)
- ITGA1 (integrin subunit alpha 1)
- NGFR (nerve growth factor receptor)
- A0A8V0ZI40
- ITGB2 (integrin subunit beta 2)
- TMX3 (thioredoxin related transmembrane protein 3)
- CD74 (CD74 molecule)
- RAMP3 (receptor activity modifying protein 3)
- LRFN5 (leucine rich repeat and fibronectin type III domain containing 5)
- SULF1 (sulfatase 1)
- ITGAV (integrin subunit alpha V)
- LRFN2 (leucine rich repeat and fibronectin type III domain containing 2)
- JAM2 (junctional adhesion molecule 2)
- ITGA8 (integrin subunit alpha 8)
- DIP2A (disco interacting protein 2 homolog A)
- ITGA4 (integrin subunit alpha 4)
- ANOS1 (anosmin 1)

Genes annotated directly: located in, ISS; IEA (4):
TNS1 CD40LG TLN1 UNC5C

Further genes annotated to more specific terms (196):
A0A1D5PL70 A0A8V0WZL7 A0A8V0X4K5 A0A8V0X4N5 A0A8V0X4T0 A0A8V0X504 A0A8V0X510 A0A8V0X6J6 A0A8V0X6W0 A0A8V0X6W5 A0A8V0XA14 A0A8V0XBZ9 A0A8V0XE51 A0A8V0XHA9 A0A8V0XJ34 A0A8V0XLL9 A0A8V0XS33 A0A8V0XU73 A0A8V0YGL6 A0A8V0YKA4 A0A8V0YTA4 A0A8V0YZ20 A0A8V0YZA1 A0A8V0YZN7 A0A8V0YZP4
A0A8V0YZS7 A0A8V0YZX2 A0A8V0YZX3 A0A8V0Z0H2 A0A8V0Z0Z1 A0A8V0Z212 A0A8V0Z6S0 A0A8V0Z7M0 A0A8V0ZVG0 A0A8V1A4K2 ABCA1 ABCG1 ACKR4 ADAM20 ADAM20L ADGRA3 ALCAM AMOT ANO1 ANPEP AQP4 ASTN1 ATP6AP2 BF1 BG1
BG3 BG5 BG8 BGV BLEC1 BLEC3 BTNL13 BTNL14 BTNL15A CCR2 CCR4 CCR5 CCR8L CD1F CD1G CD2 CD226 CD24 CD244 CD274 CD276 CD34 CD3D CD3E CD4
CD48 CD79B CD80 CD86 CD8A CHRNA4 CLEC14A CLEC19A CNTFR CRCBL CSF2RA CSF2RB CSF3R CTSB CXCR5 CXCRL ECE1 EFNA5 ENOX2 ENPEP FCRL4 GFRA1 GFRA2 GFRA4 GFRAL
GLRA1 GSR HHLA2 ICOSLG IL11RA IL13RA1 IL21R IL23R IL2RA IL2RG IL31RA IL4R IL5RA IL6R IL6ST IL9R LCT LEPR LIFR LOC100857714 LOC100857817 LOC101747821 LOC101748032 LOC101749460 LOC101750908
LOC101751912 LOC101752250 LOC107049158 LOC107049168 LOC107053306 LOC107053324 LOC121106473 LOC121106480 LOC121106949 LOC121110775 LOC121110778 LOC121113232 LOC121113234 LOC121113327 LOC121113331 LOC121113333 LOC124416945 LOC124417056 LOC396098 LOC396477 LOC418667 LOC422295 MFGE8 MHCY11 MHCY15
MHCY4 MHCY46 MHCY48 MHCY55 MHCY57 MHCY58 MHCY59 MHCY60 MHCY63 MHCY65 MILR1 MOG NT5E OSMR P15979 P2RX7 P4HB PDCD1 PDCD1LG2 PECAM1 RTN4RL2 S1PR1 SCNN1B SCNN1G SELE
SELP SEMA7A SLAMF1 SLAMF8 SLC4A3 ST14 TGFBR2 TMC1 TMEM123 TNFRSF13B TNFRSF18 VSIG10L VTCN1 XCR1 YLEC12 YLEC44 YLEC46 YLEC50 YLEC53 YLEC62 YLEC8

GO term: cell surface
The external part of the cell wall and/or plasma membrane.
Identifier: GO:0009986
Synonyms: cell associated; cell bound
Parent terms: is a cellular anatomical structure
Child terms with annotated genes: external side of plasma membrane (255)
